Disease: psoriasis 2
Species: Mus musculus
Database: Alliance of Genome Resources disease annotations
Description: A psoriasis that has material basis in heterozygous mutation in the CARD14 gene on chromosome 17q25.
Identifier: DOID:0080475
Synonyms: Psoriasis Susceptibility 2; PSORS2
Parent terms: is a psoriasis
Evidence codes: IEA electronic annotation; TAS traceable author statement

Associated genes (1):
- Card14 (caspase recruitment domain family, member 14): implicated, TAS (Card14<em2Tshu>) PMID:29980436; TAS (Card14<em9Lutzy>) PMID:29689250 | implicated via orthology, IEA based on CARD14 (Hsa)
